Organism: Saccharomyces cerevisiae S288C
Source: Gene Ontology annotations
Aspect: biological process
Evidence codes: IBA biological aspect of ancestor; IDA direct assay; IEA electronic annotation; IMP mutant phenotype

Genes annotated directly (2):
- ACH1 (acetyl-CoA hydrolase): involved in, IMP PMID:8841387; IEA; IBA
- IAH1 (isoamyl acetate-hydrolyzing esterase): involved in, IDA PMID:10855721

Further genes annotated to more specific terms (30):
- PYK2 (pyruvate kinase PYK2)
- PGI1 (glucose-6-phosphate isomerase)
- ACS1 (acetate--CoA ligase 1)
- ALD6 (aldehyde dehydrogenase (NADP(+)) ALD6)
- ALD2 (aldehyde dehydrogenase (NAD(+)) ALD2)
- GPM1 (phosphoglycerate mutase GPM1)
- ADH4 (alcohol dehydrogenase ADH4)
- ALD4 (aldehyde dehydrogenase (NADP(+)) ALD4)
- HXK2 (hexokinase 2)
- ENO2 (phosphopyruvate hydratase ENO2)
- PDC5 (indolepyruvate decarboxylase 5)
- PDC1 (indolepyruvate decarboxylase 1)
- ADH3 (alcohol dehydrogenase ADH3)
- CDC19 (pyruvate kinase CDC19)
- ADH5 (alcohol dehydrogenase ADH5)
- ALD5 (aldehyde dehydrogenase (NAD(P)(+)) ALD5)
- FBA1 (fructose-bisphosphate aldolase FBA1)
- TDA9 (Tda9p)
- ADH1 (alcohol dehydrogenase ADH1)
- TPI1 (triose-phosphate isomerase TPI1)
- ENO1 (phosphopyruvate hydratase ENO1)
- PGK1 (phosphoglycerate kinase)
- ADH2 (alcohol dehydrogenase ADH2)
- TDH2 (glyceraldehyde-3-phosphate dehydrogenase (phosphorylating) TDH2)
- TDH1 (glyceraldehyde-3-phosphate dehydrogenase (phosphorylating) TDH1)
- GLK1 (glucokinase)
- PDC6 (indolepyruvate decarboxylase 6)
- FBP1 (fructose 1,6-bisphosphate 1-phosphatase)
- TDH3 (glyceraldehyde-3-phosphate dehydrogenase (phosphorylating) TDH3)
- HXK1 (hexokinase 1)

GO term: acetate metabolic process
The chemical reactions and pathways involving acetate, the anion of acetic acid.
Identifier: GO:0006083
Synonyms: acetate metabolism
Parent terms: is a monocarboxylic acid metabolic process
Child terms with annotated genes: acetate biosynthetic process (4); pyruvate fermentation to acetate (1); bifid shunt (28)
